# myoblast

Organism: Homo sapiens
Source: Harmonizome dataset GeneRIF Biological Term Annotations
Set type: biological term
Association: gene-biological term associations from literature-supported statements describing functions of genes
Measurement: association by literature curation

An embryonic cell that becomes a cell of muscle fiber. (BRENDA Tissue and Enzyme Source Ontology, BTO_0000222)

Genes (55):
- BTG1 (BTG anti-proliferation factor 1)
- CCN3 (cellular communication network factor 3)
- CDK16 (cyclin dependent kinase 16)
- CHRDL2 (chordin like 2)
- CNTF (ciliary neurotrophic factor)
- DMPK (DM1 protein kinase)
- DNM2 (dynamin 2)
- DUX4L1 (double homeobox 4 like 1 (pseudogene))
- EGF (epidermal growth factor)
- EGFR (epidermal growth factor receptor)
- FADD (Fas associated via death domain)
- FGFR1 (fibroblast growth factor receptor 1)
- FOXO1 (forkhead box O1)
- FRG1 (FSHD region gene 1)
- FRG2 (FSHD region gene 2)
- IFRD1 (interferon related developmental regulator 1)
- IGF1 (insulin like growth factor 1)
- IGF2 (insulin like growth factor 2)
- IGFBP3 (insulin like growth factor binding protein 3)
- IRS1 (insulin receptor substrate 1)
- ISG15 (ISG15 ubiquitin like modifier)
- KCNJ2 (potassium inwardly rectifying channel subfamily J member 2)
- KLF10 (KLF transcription factor 10)
- MCAM (melanoma cell adhesion molecule)
- MEF2A (myocyte enhancer factor 2A)
- MEF2B (myocyte enhancer factor 2B)
- MEF2C (myocyte enhancer factor 2C)
- MSTN (myostatin)
- MSX1 (msh homeobox 1)
- MTOR (mechanistic target of rapamycin kinase)
- MYF5 (myogenic factor 5)
- MYOD1 (myogenic differentiation 1)
- MYOF (myoferlin)
- MYOG (myogenin)
- NDRG2 (NDRG family member 2)
- NOS3 (nitric oxide synthase 3)
- NR2F1 (nuclear receptor subfamily 2 group F member 1)
- ORAI1 (ORAI calcium release-activated calcium modulator 1)
- PAX3 (paired box 3)
- PIAS1 (protein inhibitor of activated STAT 1)
- PLCB1 (phospholipase C beta 1)
- PLEKHM3 (pleckstrin homology domain containing M3)
- PPP3CB (protein phosphatase 3 catalytic subunit beta)
- PRKAA1 (protein kinase AMP-activated catalytic subunit alpha 1)
- PTRH2 (peptidyl-tRNA hydrolase 2)
- RAPSN (receptor associated protein of the synapse)
- RBFOX2 (RNA binding fox-1 homolog 2)
- SOCS3 (suppressor of cytokine signaling 3)
- STIM1 (stromal interaction molecule 1)
- TAF5L (TATA-box binding protein associated factor 5 like)
- TBPL2 (TATA-box binding protein like 2)
- TLR3 (toll like receptor 3)
- TLR7 (toll like receptor 7)
- YBX1 (Y-box binding protein 1)
- ZNF37A (zinc finger protein 37A)
